biological process involved in interaction with host
Candida parapsilosis CDC317, Gene Ontology annotations

An interaction between two organisms living together in more or less intimate association. The term host is used for the larger (macro) of the two members of a symbiosis; the various forms of symbiosis include parasitism, commensalism and mutualism.

Identifier: GO:0051701
Synonyms: interaction with host
Parent terms: is a biological process involved in symbiotic interaction
Child terms with annotated genes: symbiont-mediated perturbation of host process (2)
Aspect: biological process
Evidence codes: IMP mutant phenotype

Genes annotated directly (1):
- LIP2: acts upstream of or within, IMP PMID:17853941

Further genes annotated to more specific terms (1):
LIP1
